Compound: LFM-A13
Species: Homo sapiens
Database: DSigDB
Evidence: kinase inhibitor profiling, MRC panel

Targets (9):
- CLK2 (CDC like kinase 2): 10.0% of control activity at 100.00uM
- DYRK3 (dual specificity tyrosine phosphorylation regulated kinase 3): 10.0% of control activity at 100.00uM
- GSK3B (glycogen synthase kinase 3 beta): 7.0% of control activity at 100.00uM
- PIM3 (Pim-3 proto-oncogene, serine/threonine kinase): 10.0% of control activity at 10.00uM; 3.0% of control activity at 100.00uM
- DAPK1 (death associated protein kinase 1): 12.0% of control activity at 100.00uM
- CSNK2A1 (casein kinase 2 alpha 1): 9.0% of control activity at 100.00uM
- HIPK2 (homeodomain interacting protein kinase 2): 7.0% of control activity at 100.00uM
- DYRK2 (dual specificity tyrosine phosphorylation regulated kinase 2): 7.0% of control activity at 100.00uM
- PIM1 (Pim-1 proto-oncogene, serine/threonine kinase): 3.0% of control activity at 100.00uM
